Organism: Homo sapiens
Source: Harmonizome dataset DepMap CRISPR Gene Dependency
Set type: cell line
Association: gene-cell line associations by sensitivity of cell line to gene knockdown
Measurement: relative cell proliferation

Genes (932):
CHST15, KCNMB2, PCDHGC4, CFP, MINK1, GRIN3A, DCBLD2, LSAMP, SAMD12, GJA9, MRAP2, TAOK2, CXCL12, HOOK3, FUT5, ZNF28, SERPINF1, ATP6V1E2, SLC5A2, ADGRA2, SHROOM2, SFT2D2, TLCD2, CNIH3, ANKFY1,
INPP5E, TM4SF20, SNX24, OR51A2, NAAA, C8orf34, ABL1, ME3, MCU, HSPBP1, PRODH2, RERG, BEND3, FAM53A, TRDMT1, APLNR, FOXP1, SAXO6, PPIC, SRMS, GRK6, STRN4, NUTM2G, SLC8B1, ST8SIA3,
SLC4A3, PTPN13, SLC10A3, NPR3, B4GALT5, GLIPR2, BTBD1, SP8, OTOF, FHL1, HABP4, MYH3, GJB2, LGALSL, KIF16B, BSPRY, FGF1, BRINP1, PID1, SLC15A3, SSPN, DEF6, JPH1, GJA5, JSRP1,
ANKRD13C, SLC4A11, CEP112, TET3, CAPN10, THAP8, IAH1, RBP1, RGR, SPAST, GPX2, EEF1AKMT4, SLC52A1, SLC25A39, ZNF22, CYP2A6, SFTPC, ALCAM, FGD1, SALL1, OR10R2, DHRS7C, NSD1, FUOM, STC1,
FUT2, RMDN1, POM121L2, TREM1, BCL2L11, PTPRB, SLC29A3, CBLC, TMC8, SMIM17, LUZP1, DACT3, GAS2, NCKIPSD, SHPRH, DUSP18, FBN3, GJD3, KLRF1, CST9L, ZNF618, DOCK7, PIP5K1C, GCSAM, KCNH2,
CST9, CGB7, TBXA2R, SGMS1, TBX4, PSTPIP2, NKX2-8, JAG1, SFRP2, FFAR2, ZNF419, SH3YL1, DEFB116, LMNB2, EIF4EBP1, ADAMTS2, SSR4, SHISA3, PIM1, CASP1, IGSF22, NFKBID, APOBEC3D, NAP1L5, APOE,
LRRFIP1, PLD3, CXorf65, ZNF540, AHSG, PTGR1, DYRK2, ACSF3, CDC42EP4, SLC35E3, ABTB3, PLIN3, FCN1, ZNF100, BPIFB6, ZNF71, ZKSCAN3, PRTN3, NEURL1B, KLHL40, PLPP3, CASP14, CEP19, ROR1, CTNND1,
IL22, OR4D10, CLN3, CPM, REM1, MUC12, P3H4, MEGF9, CHGB, ADGRA1, ACSS3, C19orf47, TMEM131, CYP4A22, GSPT2, SLC49A4, DHTKD1, SEMA5A, HTR6, DRGX, BCKDK, EVA1A, SLCO6A1, SUPT3H, SGMS2,
CFAP126, ZNF524, SLC46A2, MMP17, LRRTM3, CXCR4, MFSD6, LARP6, BEND7, SLC5A12, SLC8A2, ST8SIA6, CCL2, CLDN16, TRAF4, GSTA4, ADAMTS4, MTUS1, NODAL, C19orf81, ROPN1, NFKBIB, CLDN11, LRRC58, SFRP1,
SLC2A4, TXNDC11, GRID1, RPS6KB2, SFRP5, LRRIQ3, GALNT18, STOML2, IDI2, KLF6, NCLN, SERINC1, PLTP, TUBB2B, RNF103, TUSC3, FEV, FEM1C, NTF3, UBE2J1, MUC6, OR4D2, KYNU, PPP1R14A, SREBF2,
CDYL2, ICOSLG, SEMA3F, NKD1, ARL5B, ZNF653, SMIM12, SLC4A1, EHD3, NOMO2, LDOC1, ARMCX2, SPMAP2L, KRTAP3-3, SERP1, MAP3K6, INAVA, FAXDC2, C5orf52, SPSB4, MROH7, STX1B, ARHGAP1, TST, OR1G1,
RTL9, F11R, LDLRAD2, OTOP3, CTSB, COL23A1, LY6G6C, TBC1D9B, TRIM52, DIABLO, SLC17A6, LLGL1, DMP1, SLC14A2, ASIC4, OSGIN2, STOM, PAX8, UMOD, FHIP1B, PM20D2, FBXO47, TTL, AXDND1, PCDHGB2,
CD300LG, UBQLN2, RARA, MTMR3, FOXE3, FPR2, TDRD9, CST2, PON1, GNPTAB, FADS3, ACE, GGT6, MAF, WDR44, KLRC3, MYCBP, PAOX, POU5F1, SHOX2, RDM1, CACNA2D4, SLC25A47, IL40, FTCD,
PTGES, ATG2A, TMEM41A, CRYAA, DMAC2L, BRD1, FASTKD3, RPA4, TCN1, ARHGAP12, PCNX2, FXYD1, ZNF660, POLE4, PACSIN2, ASL, SAMD4A, HSPA4, TBX5, FTSJ1, RIMS2, C5orf15, LETM2, ATOH7, CAMK2N1,
ALG12, NEK7, GLTP, SEPHS1, PCSK7, FAM43B, C9orf40, DHRS7B, CHRNA10, BCORL1, MXD4, MOV10L1, SUCLG1, LGALS13, PLBD1, MTCL1, SRD5A1, CADM3, QRFPR, EGFLAM, ZNF25, CPNE8, WFIKKN2, ZNF81, STX6,
TSPAN3, ATG14, CDH6, HES3, CHMP4A, ZNF454, LOXL1, RC3H1, SLC38A7, TLR7, FPGT, RD3, CFAP52, ESYT3, HGH1, AFDN, WNT11, ACHE, DRD5, ECHDC2, SMDT1, SPX, RARRES1, TSPAN14, TMEM143,
KIF21A, HTR3D, BTN1A1, SST, PCDHGB4, KREMEN2, AKAP4, TGFBRAP1, OR4K13, DIRAS1, FKRP, ECHDC3, TEX14, PDZK1IP1, APOBEC3A, PEX1, BICC1, FBXW2, ASGR2, ECEL1, TSSK1B, PCDHA4, SKIC2, ESRRA, LRRC4B,
LRRC75A, SMAD3, C17orf75, VSIG1, LMAN2L, CTSA, RAB42, TAFA4, GPR179, GCNT2, PTPRD, KIAA0319, GBE1, DPY19L3, CDH2, CDS1, RLN3, COL6A2, SDR9C7, SDCBP, ZNF691, SPRING1, CYP26C1, P4HTM, HBD,
ULBP3, OAS3, UNC45B, ANKRD27, TJP1, PCDHGB3, CXCL8, TIAL1, VAT1L, GGA1, TRIM56, UCK2, AZU1, CEMP1, ZFR2, ADRB1, LTB4R2, RRH, NRGN, CCDC78, PTOV1, IL15, LRRC49, NSMF, SLC43A1,
AGK, TBC1D24, TRIM68, TMEM50B, TRIM14, CYB5R5, THY1, CRX, GUCD1, TREML1, ACTA2, TBX10, TMEM86A, RAB5C, GZF1, DGKD, CCDC50, ZBTB24, ANXA8L1, ZNF48, RIBC1, IFI44L, PARD3, PIAS2, ZNF615,
GNPDA2, SEZ6L2, RBPMS, GOLGA1, CD6, NKX3-1, ZNF2, ALPK1, FRMPD2, KHNYN, WSCD2, CPT2, DNAAF3, FPR3, OR6B2, NOX4, FGD6, ECI2, DMRT1, FRAT2, KCNH4, SNX12, TOX, HCAR1, TLCD3B,
NUDT22, ZBTB4, SIAH2, TBC1D8, CDK20, TESK1, MPI, HRH3, DSG2, ZNF596, SIRAL2, OR10W1, NR0B2, SGPL1, METTL24, HNF1B, DIPK1B, CFAP65, ADCY2, APCDD1, SLC17A3, POLL, LRRTM2, PNPLA7, UNKL,
FMN2, HAAO, PRKAA2, ACTL7B, MBD3L1, PLAG1, CLIP3, PHF19, VLDLR, PPP2R5B, EMB, PPARA, RBM7, TMEM38B, RGS5, TSPAN5, NIM1K, FSTL3, CFAP206, DYNC1LI2, CLCN3, HABP2, LCNL1, CLEC16A, HLCS,
TNFSF11, GLI3, ZMYM6, HERC4, SAYSD1, APOBEC3C, PCLAF, PARD6B, GRPR, NUPR1, CYP4X1, CDHR5, DAB2, NCOA6, NR5A2, ZNF566, PCGF6, GAS1, OR51D1, ZNF687, IGFL4, RILPL1, CTSL, VCPIP1, ZNF417,
SLC5A10, PABIR1, KRT80, TRIM4, DGAT2, TET2, DNAJB2, UCKL1, SPEF1, CDCP1, LHX1, CPEB2, RAB31, DUSP7, IRAK3, PDE6B, PDHA2, GPR55, VPS4B, MADCAM1, CD59, SCAND1, MS4A10, ENPP1, ANKMY1,
LHFPL6, ART4, SERPINA3, ZNF134, MT1HL1, SIPA1L3, QRICH1, TCAP, CLDN3, PDGFRB, TMEM134, GDF3, FIMP1, S100A14, PAPPA, TIGD7, KIF2C, KLHL9, NFIC, EMID1, CFAP157, RAMP2, DNAJC1, CERS2, USP33,
C21orf58, DNAI3, FAM220A, IL20RB, DSPP, SLPI, LRRC42, RAB39A, CREB3L4, TMEM53, ISG20, SMAD7, NAF1, MMP28, CTXN1, TOB1, GARIN3, KRTAP1-4, PAK4, ZNF133, HNRNPUL2, CREG2, MTAP, PSD3, BICD1,
BRIP1, CLCC1, TMEM259, NLRP5, TDRD3, TOR1AIP1, CIMIP2A, SEPTIN10, KRT14, PGLS, TMEM61, C1orf54, PGBD1, ZNF324B, TGM6, SLC16A11, DLGAP3, KIAA1549L, NONO, KCNG4, CALCB, SERPINA12, ZNF511, SLC19A3, NR1I2,
UNG, ATP6V0E1, TRIM17, SLFN5, HSPA13, PPP1R3C, ZNF83, SH2D5, CD1A, EMILIN3, BCL9, CPNE1, SLC25A28, ZNF792, C3, SRPK1, CSN2, SLC32A1, MBTD1, NGLY1, BCL10, LRFN1, CYP2C19, SLC18A2, BHLHA9,
ST6GALNAC5, DLG5, PILRB, GNG3, CROCC, INSIG2, FEZF2, CEND1, WDR87, SSX3, SLC38A1, CNP, NMRK2, RAD21L1, ZNRF1, CNOT12, PIWIL4, EPHA1, SLC6A7, HNRNPA2B1, PABPC3, KIFC3, SAXO5, PTPDC1, RNF7,
KLK5, ZNF782, TNNI3, ZNF92, RASGRP2, DDX19A, MYL12A, SRPX, CREB5, EMP3, XAF1, SEPTIN3, METTL27, CSTL1, GRPEL2, TRAF3IP2, PROCR, NBPF3, MAN1A1, GCNT3, VPS8, WFDC12, TPBG, ANKRD2, HSD17B3,
FAM222A, EEF1AKMT1, TEX19, SELENOH, B4GALT2, AURKC, POLB, BNIP3, HK2, COIL, LRFN3, ENGASE, MARK2, SLC18A1, ZNF865, VKORC1L1, APOOL, SIGLEC12, BTNL3, FITM1, KAT7, TMEM186, MMGT1, C1QTNF9B, CARD10,
FLNC, TUSC2, PABPC1L, DMRTB1, PRDM2, ZNF701, TSPAN4, DKK1, NMUR2, COPS9, TUBA4A, ZNF783, SEC23IP, MPG, OR1J1, AHNAK, MPHOSPH6, MC5R, ARF6, KMO, CDHR4, HPD, NKTR, DERL2, RBL1,
VAX2, WDR83OS, CIB1, PHYHIPL, SYNPR, ZFP36L1, UBE4B, ZP4, CYP2C8, DUSP1, AHNAK2, SEC16B, EYA3, OLAH, C1QTNF6, FAM229A, CAPN5, WFIKKN1, FXYD2, NSUN7, KDSR, PHKG1, MSANTD2, FBXO43, RP1,
MRNIP, SLC4A1AP, DNMBP, AGL, THEM6, SOWAHC, POLE3, PITPNM2, KRT75, DOCK6, SLC27A1, SULT6B1, DCXR, RBM38, SREBF1, TMCO6, SYNGR1, RXFP3, FOXN3, HDHD2, MPZL1, TSPAN18, RIMBP2, DCLK1, TRAF6,
SMO, PRSS27, BOD1, CDX4, WNT10A, RBM6, VAPA, AKAP8L, PIMREG, PCDHGA8, CYP24A1, ITPRIPL2, TBC1D31, GRAP2, LCN6, SYNPO2L, HAS2, BAG3, TGFBR3L, RAET1E, SLC20A1, COL20A1, ZIC5, CD1E, ZDHHC12,
ZFYVE27, MACROH2A1, OR1D5, POFUT3, LIF, LRP2BP, PGM2, DLK1, FAM78A, DLL3, EXOC8, ANKRD62, SLC13A1, SCNM1, MUC5B, PHF20, EFR3B, HTR3A, B9D2, CYB5B, GABRA6, NIBAN1, KLHL33, CUL4B, ZNF707,
BMP5, ZNF804B, JAKMIP1, GRK3, ZNF727, SLC51B, MALT1

Gene list: UOK101
cell line derived from kidney (Cancer Cell Line Encyclopedia)
Link: https://depmap.org/portal/cell_line/ACH-000262
